Organism: Rattus norvegicus
Source: Rat Genome Database disease ontology annotations
Evidence codes: IAGP association of genotype and phenotype; IDA direct assay; IEP expression pattern; IMP mutant phenotype; ISO sequence orthology

Genes annotated directly (72):
- Ace (angiotensin I converting enzyme): severity, ISO PMID:3028446 | treatment, ISO PMID:28691216
- Adipor2 (adiponectin receptor 2): treatment, IEP PMID:24797033
- Ager (advanced glycosylation end product-specific receptor): ISO PMID:36502724
- Ahr (aryl hydrocarbon receptor): ameliorates, ISO PMID:36871955 | exacerbates, ISO PMID:34454169
- Akt1 (AKT serine/threonine kinase 1): treatment, ISO PMID:35926779
- Aldh2 (aldehyde dehydrogenase 2 family member): ISO PMID:12198368 | severity, ISO PMID:26173414 | susceptibility, ISO PMID:1916152; ISO PMID:3189338
- Angpt2 (angiopoietin 2): severity, ISO PMID:24959006
- Atg7 (autophagy related 7): ISO PMID:31090940
- Becn1 (beclin 1): ISO PMID:31090940
- Bhmt (betaine-homocysteine S-methyltransferase): IEP PMID:25684186
- C6 (complement C6): resistance, IAGP PMID:15351314
- Ca3 (carbonic anhydrase 3): IEP PMID:25684186
- Cat (catalase): treatment, IEP PMID:28898587; IEP PMID:8370342
- Cav1 (caveolin 1): treatment, IEP PMID:23764359
- Cd27 (CD27 molecule): IEP PMID:16698589
- Cd59b (CD59b molecule): IEP PMID:12483994
- Cebpa (CCAAT/enhancer binding protein alpha): IEP PMID:16433737
- Cldn1 (claudin 1): treatment, IEP PMID:31116255
- Cps1 (carbamoyl-phosphate synthase 1): IEP PMID:25684186
- Ctla4 (cytotoxic T-lymphocyte-associated protein 4): susceptibility, ISO PMID:15208156
- Cxcl1 (C-X-C motif chemokine ligand 1): IEP PMID:10498645
- Cxcl2 (C-X-C motif chemokine ligand 2): IEP PMID:10498645
- Cxcl6 (C-X-C motif chemokine ligand 6): IEP PMID:10498645
- Cyp2e1 (cytochrome P450, family 2, subfamily e, polypeptide 1): ISO PMID:29401608; ISO PMID:9927612 | treatment, IEP PMID:30192013; ISO PMID:25592162; ISO PMID:29902864
- Cyp3a2 (cytochrome P450, family 3, subfamily a, polypeptide 2): ISO PMID:9927612
- Egfr (epidermal growth factor receptor): ISO PMID:30502657
- Eif2s1 (eukaryotic translation initiation factor 2 subunit alpha): IDA PMID:21059295
- Fas (Fas cell surface death receptor): ISO PMID:26429926
- Fkbp5 (FKBP prolyl isomerase 5): ISO PMID:33710653 | ameliorates, ISO PMID:33710653
- Gdnf (glial cell derived neurotrophic factor): ISO PMID:35338490
- Gstm1 (glutathione S-transferase mu 1): ISO PMID:15932176; ISO PMID:26937962
- Gstt1 (glutathione S-transferase theta 1): ISO PMID:15932176; ISO PMID:26937962
- Hamp (hepcidin antimicrobial peptide): IEP PMID:16433737
- Hfe (homeostatic iron regulator): IEP PMID:18599584
- Hif1a (hypoxia inducible factor 1 subunit alpha): IEP PMID:17085342
- Igf2 (insulin-like growth factor 2): IEP PMID:18505416
- Il1b (interleukin 1 beta): IEP PMID:23009062
- Il6 (interleukin 6): sexual dimorphism, IEP PMID:12878926 | treatment, IEP PMID:27576501; IEP PMID:31116255
- Keap1 (Kelch-like ECH-associated protein 1): ISO PMID:22459801
- Lpl (lipoprotein lipase): treatment, IEP PMID:28442378
- Mif (macrophage migration inhibitory factor): IEP PMID:11798463
- Mir122 (microRNA 122): ISO PMID:28987423
- Mir155 (microRNA 155): ISO PMID:28492308; ISO PMID:31090940 | ameliorates, ISO PMID:31090940
- Mir223 (microRNA 223): severity, ISO PMID:27679493
- Mmp9 (matrix metallopeptidase 9): IEP PMID:17374579
- Mtor (mechanistic target of rapamycin kinase): ISO PMID:31090940
- Myc (MYC proto-oncogene, bHLH transcription factor): disease progression, ISO PMID:26576483 | severity, ISO PMID:26576483
- Nedd8 (NEDD8 ubiquitin like modifier): ISO PMID:12533840
- Nfe2l2 (NFE2 like bZIP transcription factor 2): severity, ISO PMID:31340446 | treatment, ISO PMID:31906014
- Nqo1 (NAD(P)H quinone dehydrogenase 1): ameliorates, ISO PMID:34082111
- Otc (ornithine transcarbamylase): IEP PMID:19101528
- Pcna (proliferating cell nuclear antigen): sexual dimorphism, IEP PMID:12878926
- Plaur (plasminogen activator, urokinase receptor): ISO PMID:22098627
- Pnpla3 (patatin like domain 3, 1-acylglycerol-3-phosphate O-acyltransferase): ISO from CTD PMID:19946271
- Ppara (peroxisome proliferator activated receptor alpha): severity, ISO PMID:15382117
- Ppard (peroxisome proliferator-activated receptor delta): ISO from CTD PMID:27765815
- Psmd14 (proteasome 26S subunit, non-ATPase 14): IEP PMID:19609968
- Rbp4 (retinol binding protein 4): ISO from CTD PMID:16762690
- Rela (RELA proto-oncogene, NF-kB subunit): ISO PMID:35338490
- Slc39a13 (solute carrier family 39 member 13): IEP PMID:25767260
- Sod1 (superoxide dismutase 1): treatment, ISO PMID:11266387
- Sod2 (superoxide dismutase 2): treatment, ISO PMID:32236798
- Spp1 (secreted phosphoprotein 1): ISO from CTD PMID:18703563
- Sqstm1 (sequestosome 1): ISO PMID:31090940
- Tbxas1 (thromboxane A synthase 1): IEP PMID:9262373
- Tert (telomerase reverse transcriptase): ISO PMID:26725521
- Tlr2 (toll-like receptor 2): ISO PMID:16628628 | treatment, ISO PMID:30353422
- Tlr3 (toll-like receptor 3): treatment, ISO PMID:23023014; ISO PMID:30870678
- Tlr4 (toll-like receptor 4): ISO PMID:16628628
- Tnf (tumor necrosis factor): IEP PMID:12878926; IEP PMID:7556590 | treatment, IEP PMID:31116255; IMP PMID:15670576; IMP PMID:9397994
- Uchl5 (ubiquitin C-terminal hydrolase L5): IEP PMID:19609968
- Vegfa (vascular endothelial growth factor A): ISO PMID:24959006

Further genes annotated to more specific terms (93):
- Abcb11 (ATP binding cassette subfamily B member 11)
- Actg2 (actin gamma 2, smooth muscle)
- Adipoq (adiponectin, C1Q and collagen domain containing)
- Adra2a (adrenoceptor alpha 2A)
- Agt (angiotensinogen)
- Alb (albumin)
- App (amyloid beta precursor protein)
- Ar (androgen receptor)
- Arrb2 (arrestin, beta 2)
- Atg3 (autophagy related 3)
- Bcl2 (BCL2, apoptosis regulator)
- Birc3 (baculoviral IAP repeat-containing 3)
- C1qc (complement C1q C chain)
- C3 (complement C3)
- Ccl2 (C-C motif chemokine ligand 2)
- Ccl3 (C-C motif chemokine ligand 3)
- Ccl5 (C-C motif chemokine ligand 5)
- Ccr2 (C-C motif chemokine receptor 2)
- Ccr5 (C-C motif chemokine receptor 5)
- Cd14 (CD14 molecule)
- Cd36 (CD36 molecule)
- Cd68 (Cd68 molecule)
- Cnp (2',3'-cyclic nucleotide 3' phosphodiesterase)
- Col1a1 (collagen type I alpha 1 chain)
- Col3a1 (collagen type III alpha 1 chain)
- Cpt1a (carnitine palmitoyltransferase 1A)
- Crp (C-reactive protein)
- Ctsb (cathepsin B)
- Cyp7a1 (cytochrome P450 family 7 subfamily A member 1)
- Ddr1 (discoidin domain receptor tyrosine kinase 1)
- Ddr2 (discoidin domain receptor tyrosine kinase 2)
- Dnmt1 (DNA methyltransferase 1)
- Fabp2 (fatty acid binding protein 2)
- Fgf19 (fibroblast growth factor 19)
- Foxo1 (forkhead box O1)
- Gabrg2 (gamma-aminobutyric acid type A receptor subunit gamma 2)
- Hmgcr (3-hydroxy-3-methylglutaryl-CoA reductase)
- Icam1 (intercellular adhesion molecule 1)
- Il13 (interleukin 13)
- Il18 (interleukin 18)
- Il18bp (interleukin 18 binding protein)
- Jak2 (Janus kinase 2)
- Klf5 (KLF transcription factor 5)
- Lbp (lipopolysaccharide binding protein)
- Ldlr (low density lipoprotein receptor)
- Lep (leptin)
- Lrp1 (LDL receptor related protein 1)
- Mboat7 (membrane bound acylglycerophosphatidylinositol O-acyltransferase MBOAT7)
- Mir141 (microRNA 141)
- Mir17 (microRNA 17)
- Mir193b (microRNA 193b)
- Mir423 (microRNA 423)
- Mir484 (microRNA 484)
- Mir532 (microRNA 532)
- Mir93 (microRNA 93)
- Mmp13 (matrix metallopeptidase 13)
- Mmp2 (matrix metallopeptidase 2)
- Mpo (myeloperoxidase)
- Mthfr (methylenetetrahydrofolate reductase)
- Nfkb1 (nuclear factor kappa B subunit 1)
- Nfkbia (NFKB inhibitor alpha)
- Nlrc5 (NLR family, CARD domain containing 5)
- Nlrp3 (NLR family, pyrin domain containing 3)
- Nr0b2 (nuclear receptor subfamily 0, group B, member 2)
- Nr1d1 (nuclear receptor subfamily 1, group D, member 1)
- Nr1h3 (nuclear receptor subfamily 1, group H, member 3)
- Nr1h4 (nuclear receptor subfamily 1, group H, member 4)
- Ocln (occludin)
- Pemt (phosphatidylethanolamine N-methyltransferase)
- Plau (plasminogen activator, urokinase)
- Ppargc1a (PPARG coactivator 1 alpha)
- Ppargc1b (PPARG coactivator 1 beta)
- Ren (renin)
- Scarb1 (scavenger receptor class B, member 1)
- Sell (selectin L)
- Serpine1 (serpin family E member 1)
- Serpinf1 (serpin family F member 1)
- Slc10a1 (solute carrier family 10 member 1)
- Smad3 (SMAD family member 3)
- Srebf1 (sterol regulatory element binding transcription factor 1)
- Srebf2 (sterol regulatory element binding transcription factor 2)
- Stat4 (signal transducer and activator of transcription 4)
- Sts (steroid sulfatase)
- Sult1e1 (sulfotransferase family 1E member 1)
- Tead1 (TEA domain transcription factor 1)
- Tg (thyroglobulin)
- Tgfb1 (transforming growth factor, beta 1)
- Timp1 (TIMP metallopeptidase inhibitor 1)
- Tjp1 (tight junction protein 1)
- Tlr9 (toll-like receptor 9)
- Tm6sf2 (transmembrane 6 superfamily member 2)
- Ubd (ubiquitin like modifier D)
- Vwf (von Willebrand factor)

Disease: alcohol-associated liver disease
A liver disease resulting from excessive alcohol intake.
Identifier: DOID:0070658
Synonyms: alcoholic liver disease; alcoholic liver diseases; alcohol-related liver disease
Parent terms: is a liver disease; is a Alcohol-Related Disorders
Child terms with annotated genes: metabolic dysfunction and alcohol associated liver disease (57); alcoholic hepatitis (41); alcoholic liver cirrhosis (47)
